GO term: catechol O-methyltransferase activity
Species: Xenopus tropicalis
Database: Gene Ontology annotations
Description: Catalysis of the reaction: a catechol + S-adenosyl-L-methionine = a guaiacol + H+ + S-adenosyl-L-homocysteine. Acts on catechols and on catecholamines such as adrenaline or noradrenaline.
Identifier: GO:0016206
Parent terms: is a O-methyltransferase activity; is a S-adenosylmethionine-dependent methyltransferase activity
Aspect: molecular function
Evidence codes: IBA biological aspect of ancestor; IEA electronic annotation

Genes annotated directly: enables, IEA; IBA (5):
LOC100498399, comt.2, LOC100135405, comt, tomt
